acute pancreatitis
Caenorhabditis elegans, Alliance of Genome Resources disease annotations

A pancreatitis that is characterized by inflammation of the pancreas over a short period of time and has symptoms of severe abdominal pain, nausea, vomiting, diarrhea, fever, and shock.

Identifier: DOID:2913
Parent terms: is a pancreatitis
Child terms with annotated genes: acute necrotizing pancreatitis (37)
Evidence codes: IEA electronic annotation

Associated genes (23):
- bir-1 (Chromosomal passenger complex protein bir-1): marker via orthology, IEA based on Birc5 (Rno)
- bir-2 (Baculoviral IAP repeat-containing protein bir-2): marker via orthology, IEA based on Birc5 (Rno)
- ced-9 (Apoptosis regulator ced-9): marker via orthology, IEA based on Bcl2l1 (Rno)
- clec-150 (C-type lectin domain-containing protein): implicated via orthology, IEA based on Reg1a (Rno) | marker via orthology, IEA based on Reg1a (Rno)
- clec-178 (C-type lectin domain-containing protein): implicated via orthology, IEA based on Reg3a (Rno)
- clec-83 (C-type lectin domain-containing protein): marker via orthology, IEA based on Reg1a (Rno) | implicated via orthology, IEA based on Reg1a (Rno)
- clec-86 (C-type lectin domain-containing protein): marker via orthology, IEA based on Reg3b (Rno) | implicated via orthology, IEA based on Reg3b (Rno)
- gss-1 (Glutathione synthetase): marker via orthology, IEA based on Gss (Rno)
- hmg-1.2 (High mobility group protein 1.2): implicated via orthology, IEA based on Hmgb1 (Rno)
- hsp-3 (Heat shock 70 kDa protein C): marker via orthology, IEA based on Hspa5 (Rno)
- hsp-4 (Endoplasmic reticulum chaperone BiP homolog;Heat shock 70 kDa protein D): marker via orthology, IEA based on Hspa5 (Rno)
- kmo-1 (Kynurenine 3-monooxygenase): implicated via orthology, IEA based on Kmo (Rno)
- kmo-2 (FAD-binding domain-containing protein): implicated via orthology, IEA based on Kmo (Rno)
- let-60 (Ras protein let-60): marker via orthology, IEA based on Kras (Rno)
- sca-1 (Calcium-transporting ATPase): marker via orthology, IEA based on Atp2a2 (Rno)
- srp-2 (Serpin domain-containing protein): marker via orthology, IEA based on Serping1 (Rno)
- srp-6 (Serpin domain-containing protein): marker via orthology, IEA based on Serpina1 (Rno), Serping1 (Rno)
- srp-7 (Serpin domain-containing protein): marker via orthology, IEA based on Serpina1 (Rno), Serping1 (Rno) | implicated via orthology, IEA based on SERPINC1 (Hsa)
- srp-8 (Serpin domain-containing protein): implicated via orthology, IEA based on SERPINC1 (Hsa) | marker via orthology, IEA based on SERPINA1 (Hsa), Serpina1 (Rno), Serping1 (Rno)
- ver-1 (Protein ver-1): marker via orthology, IEA based on Kit (Rno)
- ver-3 (Tyrosine-protein kinase receptor ver-3): marker via orthology, IEA based on Kit (Rno)
- ver-4 (Tyrosine-protein kinase receptor ver-4): marker via orthology, IEA based on Kit (Rno)
- Y38H6C.8 (C-type lectin domain-containing protein): marker via orthology, IEA based on Reg1a (Rno), Reg3b (Rno) | implicated via orthology, IEA based on Reg1a (Rno), Reg3b (Rno)

Further genes annotated to more specific terms (31):
W07B8.4 ced-3 cpr-6 cyp-13A3 mif-1 cyp-13A5 bec-1 cyp-13A8 tol-1 cyp-13A7 F32H5.1 cyp-13A10 cpr-1 tkr-2 cpr-8 cyp-13B1 cyp-13A2 cyp-13A12 cyp-13A1 cpr-2 cyp-13A6 cpr-4 cpr-9 cyp-13B2 cyp-25A2
cyp-13A11 argn-1 cpr-3 cyp-13A4 cpr-5 zmp-5
